# energy reserve metabolic process

Organism: Homo sapiens
Source: miEAA, miRPathDB GO Biological process mature

microRNAs (9):
hsa-miR-199a-3p hsa-miR-203a-3p hsa-miR-339-3p hsa-miR-196b-5p hsa-miR-126-3p hsa-miR-744-5p hsa-miR-184 hsa-miR-323a-3p hsa-miR-451a
